SIMA
Homo sapiens, Enrichr library DepMap CRISPR GeneDependency CellLines 2023

Set type: genes whose CRISPR knockout reduces the fitness of a cancer cell line
Resource: https://depmap.org/

Genes (577):
PATZ1, HCN2, UQCR10, HSPA14, ZNHIT1, PPIH, POLQ, NDUFS2, PAGR1, H2AC7, COQ2, PPM1G, CNPY2, MICOS10, DPH2, SLX9, MRPS15, RBM12, INSM2, NDUFA2, COA7, NASP, DNAJB12, TRIM28, KLHL11,
TPK1, FSCN2, ATXN7L3, KRAS, CDK6, VTI1A, STAG2, VAC14, ZNF593, PPME1, DHX40, TXNRD1, SPATA31A7, UQCC2, ANXA8L1, ZC3H3, SDHB, NDUFA6, CANT1, OVGP1, MRPL24, JPH4, HSD17B10, TRUB2, H2AZ2,
NUTM2A, PIN4, CARS2, KCTD2, ERC1, DHX30, UBE2O, PNKP, STARD7, MRPL12, HNRNPA1, MYG1, PTCD1, NR2C2AP, SLC25A10, TGIF2, STRIP1, MSI2, NDUFA9, SMARCD1, CHTF18, PRCC, CRAMP1, RIC8A, COX19,
LRRC37A2, SLC2A1, KRTAP10-9, USP27X, HAPSTR1, BCS1L, TAF4, ZMIZ1, VPS16, EXT2, KLF16, MRPL50, GART, SRRD, UBAP2L, MRPL2, COA6, FANCL, BORCS5, WDR83OS, GPR142, UQCR11, CCDC137, COMMD3, H3-5,
PDCD6IP, NDUFA8, STN1, GNAO1, EEFSEC, TAF5L, CPAMD8, SCAF1, UQCRQ, GNA13, CHRNG, MRPS18B, PRUNE1, GATAD2A, USP18, VPS52, DROSHA, OR4D2, SLC35B2, PLG, UNC50, TRNAU1AP, RAC3, ZBTB39, PTOV1,
TMSB10, CHD8, AGBL4, MUC20, NDUFB8, SSBP1, BBLN, ALG10B, RNF123, BTAF1, SURF4, NDUFC1, CYC1, BARD1, DPH1, C3orf38, GPI, PCM1, SPICE1, ASB6, BRI3, TRIM61, NOS1AP, PIAS1, MANF,
FURIN, TYRO3, MRPL44, DDX31, KRT33A, POLH, RNASEH2C, MEMO1, SSBP3, WDR89, MRPL16, MRPS31, MLX, TFAP4, MCTP1, TRMT10C, LDB1, PDE12, FERMT2, KEAP1, PRB2, GOT2, FANCM, ATP5MGL, ATP5MG,
TKT, PRORP, GPAT2, MRPS35, SLC31A1, SRRM2, NSUN4, FANCA, IFNA21, OST4, DARS2, SNRPA, COA5, MED10, PDCD6, COX11, TAF13, HNRNPA2B1, MRPL58, NDUFB2, GOLGA6D, REXO2, MRPS2, FOXRED1, ZBTB12,
UBE2T, KNTC1, USE1, METTL1, CTBP2, ATAD2, METTL15, MIB1, GET4, MRPL46, ITGAV, SUZ12, ACR, H2BC3, RCC1L, QRSL1, GNAQ, LARS2, PPHLN1, PRRC2A, ZFC3H1, PRR7, CCDC43, GFM1, ZFR,
LAGE3, PSRC1, TFAP2B, REV3L, CYB5R4, GOLGA6L6, SYNCRIP, MRPS9, KRTAP5-3, CAD, MBD3, BRD9, ANKRD52, NDUFA1, IGF1R, ZFPM1, MRPS25, DCAF6, PTMS, ENO1, UQCRB, H3-4, ZNF322, FAM50A, GSE1,
CRYGD, PSMD9, COX5B, VPS54, SLC25A5, HEATR3, HNRNPR, MTIF2, ADAM11, STX12, LCMT1, CCDC144A, EP300, AURKAIP1, MDM2, MCMBP, VPS45, POT1, ZNF98, MRE11, CA5A, MGAT1, ATG2A, KRTAP4-3, NFE2L3,
TPM4, CDIN1, NDUFV2, ORC3, CMPK2, OR4K1, RPUSD4, BRIP1, BAP1, EIPR1, LSM12, MFSD11, COIL, WDR48, KMT2B, MRPL9, ATXN2, EIF4H, TWNK, LIAS, ABHD11, OR1E2, UTP14A, SEPHS2, XRCC2,
KCNA10, CDS2, FOXO3, H3-3B, TEDC2, C9orf78, PPM1D, TEN1, NTMT1, MAP1LC3B, SIVA1, NDUFV1, FBXL6, NDE1, LENG8, FZR1, SAP130, MIDN, GTSE1, SEPSECS, C1QBP, CNOT9, SCRT1, VTI1B, LAMTOR4,
SOS1, CCNF, CNBP, FKBP1A, MRPL28, CEP131, CCDC9, CNN2, SLC3A2, SUCLA2, NPB, SCYL1, NDUFAF7, RHOA, CAMLG, NDUFA13, ATP7A, PTBP1, CHTF8, EXOC7, CBLL1, CLK2, EPOP, COX6C, NISCH,
ATP5PF, SDHA, SINHCAF, HOXD13, KRTAP5-1, ZMYM2, COPS9, DDX28, MMGT1, TUBE1, CAB39, DICER1, MRPS6, OLFML3, PDCL, MKRN1, KIAA1143, C16orf86, CPNE7, PIM3, PTPN20, TEDC1, NDUFS1, MDM4, SHOC2,
TMX1, CTC1, RPIA, MPV17L2, AANAT, PAXIP1, KDM5A, PNISR, NIPBL, OR4N2, RASA4, TJP1, MRPL18, HIGD2A, CIAO2A, LRATD1, GJC1, NR2F1, EDC4, BAZ1A, NME2, PSMG1, PARP1, CTXN1, PRKRIP1,
PIK3CA, PRDX2, MICOS13, MT2A, RHBDF1, TACC3, ACD, MRPL14, MAFG, ATP5MC1, CYB561D1, OR4C46, NONO, PARS2, PARN, PTP4A1, SLC30A9, CENPP, RSAD1, MRPL20, C17orf58, RTTN, RARS2, CSH2, GET1,
CUL2, RABIF, YTHDF2, UBE3D, MRPL47, MRPL17, SDHAF2, IGF2BP1, GOLGA8R, TMEM69, FH, MCRIP1, CIT, DLST, CHTOP, PGM3, LIMD2, EGLN3, CEPT1, NRDC, MYCN, RHBDF2, GATA3, INTS14, NDUFA10,
COX4I1, TWF1, MRPL48, H2AC8, AARS2, RAB7A, FOXA2, NXT1, ARF6, POLE3, HUS1, SIGMAR1, ATP5ME, MRPL3, ENPP7, MARCHF9, EHBP1, KGD4, BRCA1, ARL2BP, CXCL2, NT5C, MRPS28, GCSH, PTK2,
OXSM, EMC1, WDR26, PLEKHM1, TMEM235, WDR73, GOLGA6B, MRPL23, PSMF1, HMGN1, TEPSIN, KIFBP, FARS2, KIAA2013, SLC25A1, POLG, LGALS7B, GATA2, EED, ATP23, SFTA2, CREBBP, FAAP100, POLR1G, MRPL15,
PSPC1, FPGS, C1D, EXOC8, PPP6R3, RBSN, HAND2, ISL1, CYP2A13, THAP5, HDAC2, FANCI, CASC3, NDUFB6, COASY, PRDM10, SLC25A51, MRM2, ZFP36L2, SLC38A12, IRS2, RAB40B, PPP1R27, NDUFB11, MED19,
PHF12, LIN54, DNAJC13, SERF2, METTL17, NDUFB4, RFWD3, ADSS2, DUXA, GATAD2B, MYBL2, NAA30, HOXD11, ADRM1, CIRSR, PPP1R1A, KIF14, ITGB5, ZC3H10, IMPDH1, FAAP24, IREB2, SOX11, NFKBIE, COXFA4,
USP1, DNAJB6, CIP2A, BCAS3, MRPS7, PBX2, CENPX, DENND5A, ZSWIM8, EXT1, ARHGEF5, PYURF, MXRA7, SLC25A26, MED7, DUSP22, VPS53, WARS2, STX16, TPM2, COX6B1, MBTD1, DPY19L2, RMI2, TGFBR1,
RBM5, PLA2G12A
